Organism: Homo sapiens
Source: DSigDB
Evidence: PubChem bioassay activity

Targets (2):
- NFE2L2 (NFE2 like bZIP transcription factor 2): Potency 1122.02 uM
- AR (androgen receptor): Potency 28.2808 uM

Compound: Dipentene
